Organism: Sus scrofa
Source: Gene Ontology annotations
Aspect: molecular function
Evidence codes: IEA electronic annotation

Genes annotated directly (1):
- EFNA5 (ephrin A5): enables, IEA

GO term: neurotrophin TRKB receptor binding
Binding to a neurotrophin TRKB receptor.
Identifier: GO:0005169
Parent terms: is a neurotrophin TRK receptor binding
